Organism: Homo sapiens
Source: ChEA3 tissue library, lymphatic
Content: genes co-expressed with the factor in samples of this tissue

Co-expressed genes (300):
SORT1, TESMIN, VN1R2, PIGHP1, RP11-290L1.4, GALNT17, MTND5P24, RP11-488C13.1, XXBAC-BPG541D20.6, WIZP1, PGPEP1L, RP11-438L7.3, XXBAC-BCX360G3.2, XXBAC-BPG554J19.2, MXRA5Y, RP11-39C10.1, HNRNPA3P4, RPL7P32, RP4-778K6.1, KRT8P48, RAB1C, AC005488.11, G6PC2, AC007229.3, TAGLN2P1,
KREMEN1, LIPN, MCEMP1, ERVFRD-3, SYS1-DBNDD2, ATP8A2P2, RPL5P4, SYN3, RP11-177C12.1, PLEKHA3P1, CDSN, TCEA1P4, NUS1P1, RP11-104G3.7, HRH4, AGBL3, CCDC74BP1, NIFKP4, RP11-453N18.1, NPM1P33, DIXDC1, SLC49A4, CH17-64J14.4, MTCO1P2, ERN2,
RSPH4A, RASGRP4, RLIMP2, C1orf167, SMIM1, AC069368.3, TMEM213, RIT1, KIF3A, PGR, GPR141, ANKRD34A, ZNF716, AC006014.8, LLNLF-173C4.1, CYCSP53, OR51H2P, GAS2, FOXF2, PLPPR3, DUSP5P2, TPMTP1, SIX3, RNF150, OR5AK4P,
TMEM169, MSS51, HOXD4, DORIP1, RP11-344N17.11, CYP4F22, RAB3D, LPGAT1, DSTYK, LL0XNC01-73E8.1, GPR157, ZNF197, ADGRE4P, RP11-22K10.1, SLC36A4, ELP4, KLHL2P1, CTD-2207L17.1, LMTK2, NCSTNP1, URAHP, SEMA5B, ASB18, MRPL37P1, AGO4,
RP11-640N20.5, INSYN2A, COL9A1, RP11-514O12.4, PPP1R14D, CTD-2006C1.13, BTBD7, RAB31, IGLV1-36, RAB6B, ESYT3, CTAGE15, AC018717.2, AC004004.2, CDH6, EGFLAM, KIF16B, RP11-326A19.5, GAS7, RPL23AP7, MTCYBP15, TMEM170B, RP11-740N7.3, EPM2A, RP11-529A4.10,
DOK7, LLNLF-173C4.2, FBXW11, ASPDH, REM2, BRD7P4, DOCK8-AS1, FLT3, IMPG2, RP11-489M13.3, FBXO32, RP11-632K20.8, MAGEB4, ABC13-47656900H15.1, AC117490.2, SLC16A12, ZNF658B, MAGEC1, RP11-322A17.3, XAGE2, RBM22P7, IGLJ2, IGLV3-30, ESR1, IFITM10,
MRPL35P4, DNAH7, OR10A6, NDP, NFAM1, LYPLA2P3, MIEF2, MMP7, CTC-447K7.1, MPP4, SLC25A3P1, MTATP6P7, CTAGE8, ITGB8, MAGEA11, CCNJ, CCNG2P1, TP53I3, TMED7-TICAM2, AF186192.5, RP11-185H22.1, C6orf15, RP11-175P13.3, AP000949.1, C1orf52,
SCGB1D2, MMP20, IGLV2-14, CYSLTR2, EFL1P1, CAMK1D, SPAST, SNRPGP20, FFAR2, PRSS27, PTAFR, IL6R, CLPSL1, RP11-124D2.7, MBTPS2, RP11-212P7.1, CCDC198, RP11-93O17.2, PKP2, TREM1, LCN15, RP11-72M10.5, OR52B1P, SLC36A1, RP11-648O15.1,
PSTK, IGF1R, MAN1A2P1, RARB, RASL11A, POMT2, PRELID3A, ZNF624, RP11-124L9.6, TTC39A, FAM120AOS, DNM3, GSDMC, IL10RB, STK40, C6orf132, XXYLT1, ZSCAN22, RP11-401G5.1, ZNF563, CTC-280C13.1, RP11-136G2.1, RP1-76C18.1, GDPD1, AF277315.19,
CYP4A43P, OR4A40P, RP4-808O4.2, TXNL1P1, RP11-350D17.3, AURKC, OR5AW1P, UBE4B, LGR4, SPAG11B, TMEM11, AC018892.8, BTBD19, IGLJ7, FOXK1, RP11-167P23.2, C5AR1, CRIPTOP6, IQSEC2, TYW1B, MTF1, MACIR, RP11-497H16.7, RNASEL, STAG3L1,
ST20, SCGB1D1, ACOT1, TM2D2, GS1-124K5.12, CCDC27, IRS2, LSM1P1, GAPVD1, GM2AP2, MDGA1, CFTRP1, DEFB106A, SOS2, GPHN, BBS1, NXNL2, OR7D2, PPP2R3A, TMC7, AREL1, CTR9, GSTCD, PRTN3, EHF,
MFAP1, H3P6, AMY1C, TMEM267, C1DP1, LRRC2, RP11-515E23.1, MAPK14, OR1N1, RP11-188P8.3, TMEM91, TSGA10, TMEM64, DCAF6, UST, DNAJC13, ZBTB6, RNF141, MEF2AP1, MAVS, RRAGB, TMEM126A, SAC3D1, CEP68, EMC3-AS1

Transcription factor: NPAS3 (neuronal PAS domain protein 3)
